# DEAF1

Organism: Homo sapiens
Source: miEAA, NPInter mature

microRNAs (18):
hsa-miR-3184-3p, hsa-miR-767-3p, hsa-miR-574-3p, hsa-miR-324-3p, hsa-miR-548c-3p, hsa-miR-122-3p, hsa-miR-2053, hsa-miR-22-3p, hsa-miR-100-5p, hsa-miR-423-5p, hsa-miR-665, hsa-miR-593-3p, hsa-miR-25-3p, hsa-miR-1915-3p, hsa-miR-595, hsa-miR-499a-3p, hsa-miR-299-3p, hsa-miR-569
